GO term: 1-phosphatidylinositol-4-phosphate 3-kinase activity
Species: Macaca mulatta
Database: Gene Ontology annotations
Description: Catalysis of the reaction: a 1-phosphatidyl-1D-myo-inositol 4-phosphate + ATP = a 1-phosphatidyl-1D-myo-inositol 3,4-bisphosphate + ADP + H+.
Identifier: GO:0035005
Synonyms: phosphatidylinositol-4-phosphate 3-kinase activity
Parent terms: is a phosphatidylinositol kinase activity
Aspect: molecular function
Evidence codes: IBA biological aspect of ancestor; IEA electronic annotation

Genes annotated directly (7):
- PIK3C2B (phosphatidylinositol-4-phosphate 3-kinase catalytic subunit type 2 beta): enables, IEA; IBA
- PIK3C2A (phosphatidylinositol-4-phosphate 3-kinase catalytic subunit type 2 alpha): enables, IEA; IBA
- PIK3CB (phosphatidylinositol-4,5-bisphosphate 3-kinase catalytic subunit beta): enables, IBA
- PIK3CG (phosphatidylinositol-4,5-bisphosphate 3-kinase catalytic subunit gamma): enables, IBA; IEA
- PIK3CD (phosphatidylinositol-4,5-bisphosphate 3-kinase catalytic subunit delta): enables, IBA
- PIK3CA (phosphatidylinositol-4,5-bisphosphate 3-kinase catalytic subunit alpha): enables, IBA
- PIK3C2G (phosphatidylinositol-4-phosphate 3-kinase catalytic subunit type 2 gamma): enables, IEA; IBA
